# postsynaptic density organization

Organism: Rattus norvegicus
Source: Gene Ontology annotations
Aspect: biological process
Evidence codes: IEA electronic annotation; ISO sequence orthology

A process that results in the assembly, arrangement of constituent parts, or disassembly of a postsynaptic density, a region that lies adjacent to the cytoplasmic face of the postsynaptic membrane at excitatory synapse.

Genes annotated directly (3):
- Cntnap1 (contactin associated protein 1): involved in, ISO
- Cntnap2 (contactin associated protein 2): involved in, ISO
- Tmem108 (transmembrane protein 108): involved in, IEA; ISO

Further genes annotated to more specific terms (43):
- Itgb1 (integrin subunit beta 1)
- Shank1 (SH3 and multiple ankyrin repeat domains 1)
- Adgrl3 (adhesion G protein-coupled receptor L3)
- Ppfia2 (PPFI scaffold protein A2)
- Arf6 (ARF GTPase 6)
- Syngap1 (synaptic Ras GTPase activating protein 1)
- Zdhhc12 (zDHHC palmitoyltransferase 12)
- Prickle2 (prickle planar cell polarity protein 2)
- Hspa8 (heat shock protein family A (Hsp70) member 8)
- Ntrk3 (neurotrophic receptor tyrosine kinase 3)
- Shank2 (SH3 and multiple ankyrin repeat domains 2)
- Shank3 (SH3 and multiple ankyrin repeat domains 3)
- Nptx1 (neuronal pentraxin 1)
- Reln (reelin)
- Dlgap1 (DLG associated protein 1)
- Dlg2 (discs large MAGUK scaffold protein 2)
- Nlgn1 (neuroligin 1)
- Git1 (GIT ArfGAP 1)
- Nlgn2 (neuroligin 2)
- Ophn1 (oligophrenin 1)
- Nrxn3 (neurexin 3)
- Ctnnd2 (catenin delta 2)
- Cadm1 (cell adhesion molecule 1)
- Lrrc4 (leucine rich repeat containing 4)
- Dlg1 (discs large MAGUK scaffold protein 1)
- Dgkz (diacylglycerol kinase zeta)
- Prickle1 (prickle planar cell polarity protein 1)
- Mpp2 (MAGUK p55 scaffold protein 2)
- C1ql2 (complement C1q like 2)
- Itgb3 (integrin subunit beta 3)
- Pten (phosphatase and tensin homolog)
- Rapsn (receptor-associated protein of the synapse)
- Tanc2 (tetratricopeptide repeat, ankyrin repeat and coiled-coil containing 2)
- Dlg4 (discs large MAGUK scaffold protein 4)
- Cit (citron rho-interacting serine/threonine kinase)
- Psd (pleckstrin and Sec7 domain containing)
- Slitrk3 (SLIT and NTRK-like family, member 3)
- Dlg3 (discs large MAGUK scaffold protein 3)
- C1ql3 (complement C1q like 3)
- Nrxn2 (neurexin 2)
- Magi2 (membrane associated guanylate kinase, WW and PDZ domain containing 2)
- Csmd2 (CUB and Sushi multiple domains 2)
- Nrxn1 (neurexin 1)

Identifier: GO:0097106
Synonyms: post synaptic density organization; post-synaptic density organization; postsynaptic density organisation; PSD organization
Parent terms: is a postsynaptic specialization organization
Child terms with annotated genes: postsynaptic density assembly (14); postsynaptic density protein 95 clustering (7); maintenance of postsynaptic specialization structure (28)
